macrophage colony-stimulating factor receptor binding
Xenopus tropicalis, Gene Ontology annotations

Binding to a macrophage colony-stimulating factor receptor.

Identifier: GO:0005157
Synonyms: M-CSF receptor binding; macrophage colony stimulating factor receptor binding
Parent terms: is a cytokine receptor binding
Aspect: molecular function
Evidence codes: IBA biological aspect of ancestor; IEA electronic annotation

Genes annotated directly (1):
- il34 (interleukin 34): enables, IEA; IBA
